# sister chromatid separation during nuclear fission

Organism: Schizosaccharomyces pombe
Source: PomBase single-locus phenotype annotations

A cellular process phenotype in which sister chromatids become physically detached in a cell that does not form a mitotic spindle or undergo cytokinesis. The DNA and nucleus may go on to divide in the absence of a spindle, with sister chromatids segregated to separate DNA masses.

Genes whose perturbation gives this phenotype (1):
- cdc11 (SIN component scaffold protein cdc11): cdc11-119 (unknown, Not assayed or wild type, microscopy) PMID:20967237

Identifier: FYPO:0007861
Synonyms: chromosome separation during nuclear fission; sister chromatid separation during nuclear division in absence of mitotic spindle; sister chromatid separation during nuclear fission during vegetative growth
Parent terms: is a abnormal cell cycle process; part of nuclear division in absence of mitotic spindle
